Gene list: ZFR
Species: Homo sapiens
Database: Enrichr library Enrichr Submissions TF-Gene Coocurrence
Set type: genes that most often occur with a transcription factor in gene lists submitted by users
Resource: http://amp.pharm.mssm.edu/Enrichr

Genes (299):
ACLY, ACTB, ACTG1, ACTN1, ACTN4, ACTR2, ACTR3, AFF4, AHNAK, ALDOA, ANKRD17, ANXA2, APP, ARF4, ARHGAP5, ARID1A, ATP1A1, ATP2A2, ATP2B1, ATP5F1A, ATP6V1A, ATRX, AZIN1, BAZ1B, BCLAF1,
BHLHE40, BIRC6, BPTF, CALM1, CALR, CAND1, CANX, CAPRIN1, CBX5, CCAR1, CCT2, CDC5L, CELSR1, CFL1, CHD4, CHD6, CHD9, CLIC4, CLTC, CNBP, COLEC11, CSDE1, CSNK1A1, CTDSP2, CTNNB1,
DDOST, DDR2, DDX1, DDX17, DDX21, DDX3X, DDX5, DDX6, DEK, DHX15, DHX9, DNAJA1, DNPEP, DPYSL2, DST, DYNC1H1, EEF1A1, EEF2, EGR1, EIF1, EIF3A, EIF3E, EIF4A2, EIF4B, EIF4G1,
EIF4G2, EIF5, ENO1, EPRS1, ERBIN, EZR, FAM120A, FASN, FLNA, FLNB, FTH1, FUBP1, FXR1, G3BP1, G3BP2, GAPDH, GDI2, GNAS, GPI, GTF2I, GTPBP4, HDLBP, HECTD1, HIF1A, HMGCS1,
HNRNPA2B1, HNRNPA3, HNRNPAB, HNRNPC, HNRNPD, HNRNPDL, HNRNPF, HNRNPH1, HNRNPK, HNRNPL, HNRNPM, HNRNPR, HNRNPU, HOOK1, HOOK2, HP1BP3, HSP90AA1, HSP90AB1, HSP90B1, HSPA4, HSPA5, HSPA8, HSPA9, HSPD1, HSPH1,
HUWE1, ILF3, IPO7, IQGAP1, ITGB1, ITM2C, JMJD1C, KHDRBS1, KHSRP, KIF5B, KPNB1, KTN1, LARP1, LDHA, LPP, LRIG1, LUC7L3, MACF1, MAP1B, MAP4, MAPK1, MARCKS, MAT2A, MATR3, MBNL1,
MBNL2, MRPS12, MRPS7, MTDH, MYCBP2, MYH9, NAP1L1, NARS1, NCKAP1, NCOA3, NCOR1, NIPBL, NONO, NOP58, NPM1, NR3C1, NUCKS1, NUCLEOLIN, NUFIP2, OGA, OGT, OSBPL8, PABPC1, PAFAH1B1, PAPOLA,
PARP1, PCBP2, PCM1, PDPK1, PDS5A, PHIP, PICALM, PIK3R1, PJA2, PKM, PKN1, PNN, POLR1G, PPIA, PPP1CB, PPP1R12A, PPP3CA, PRKAR1A, PRKCSH, PRNP, PRP4K, PRPF40A, PRPF8, PRRC2C, PSAP,
PSMD1, PTBP1, PUM1, PUM2, PXDN, RAB10, RACK1, RAD21, RAD23B, RAN, RANBP2, RBM25, RBM39, RDX, RIF1, ROCK2, RPL13A, RPL15, RPL3, RPL4, RPL5, RPL6, RPL8, RPLP0, RPS2,
RPS24, RPS3, RPS5, RPS6, RSL1D1, RTN4, SERBP1, SET, SF3B1, SFPQ, SLC38A2, SLTM, SMARCA2, SMARCA5, SMARCC1, SMC3, SON, SPAG9, SPTAN1, SPTBN1, SQSTM1, SRRM2, SRSF1, SRSF11, SRSF2,
SRSF3, SRSF6, SRSF7, SSB, SSR1, STAG2, STAT3, SUB1, SYNCRIP, TAOK1, TARDBP, TAX1BP1, TFRC, THRAP3, TM9SF3, TMPO, TNPO1, TOP1, TOP2B, TPR, TRA2B, TRAF3, TRIM28, TRIP12, TSC22D1,
TTC3, TUBA1B, TUBB, TXNIP, U2SURP, UBE3A, UBR5, USP34, USP9X, VIM, WDR1, WNK1, XPO1, XRN2, YBX1, YWHAB, YWHAE, YWHAG, YWHAQ, YWHAZ, ZC3H11A, ZFP36L1, ZNF148, ZNF638
